negative regulation of cGMP-mediated signaling (GO:0010754)
Caenorhabditis elegans, WormEnrichr library Coexpression Predicted GO Biological Process 2018

Set type: genes predicted for the term from their co-expression with genes already linked to it

Genes (200):
aat-5, abts-1, abts-3, acc-4, acr-12, acr-2, acy-1, acy-2, aex-3, aex-6, amt-3, avr-14, bbs-8, bug-1, cab-1, cal-4, cat-1, ccb-1, cdka-1, cdkl-1, ceh-24, cfi-1, cha-1, che-11, che-12,
cho-1, cka-2, ckk-1, ckr-2, clip-1, cmk-1, cpna-4, cpna-5, cwp-5, daf-37, daf-5, dgk-1, dop-1, dop-2, dop-3, dop-5, dop-6, dyn-1, eat-4, egl-2, egl-21, egl-3, egl-36, egl-47, egl-8,
F10E7.9, F21D12.3, F54C9.7, flp-1, flp-9, frm-3, gar-1, gar-2, gbb-1, gbb-2, gcy-15, gcy-18, gcy-23, gcy-32, gcy-8, glc-3, glc-4, glr-1, glr-3, glr-5, gnrr-4, gpa-2, gpa-3, gpa-7, gpcp-1,
grk-2, hif-1, ida-1, ift-139, inpp-1, jnk-1, jph-1, K09E9.4, K11H12.9, kcnl-2, kin-1, klu-1, klu-2, kvs-1, lad-2, lgc-30, lgc-38, lgc-39, lgc-4, lgc-46, lgc-56, lgc-57, lgc-58, lim-4, lin-14,
lin-2, lite-1, lron-14, M03C11.1, madd-4, mapk-15, marc-5, mec-1, mec-18, mec-3, mec-4, mec-7, mec-9, mgl-2, mgl-3, mod-1, nca-2, ncx-4, ncx-5, nlp-14, nmr-1, npr-16, npr-18, npr-26, npr-27,
npr-3, olrn-1, pag-3, pde-3, pde-4, pdfr-1, plc-1, ptl-1, ptp-3, qui-1, rab-3, rbf-1, rga-6, rgs-3, rimb-1, sad-1, sbt-1, scd-2, ser-2, slo-1, slo-2, snet-1, sng-1, snn-1, snt-1,
snt-3, snt-4, snt-7, sol-1, sta-1, stn-1, sulp-1, syd-1, tag-180, tax-6, tbc-16, tbc-18, tbc-8, tig-2, tmc-1, tom-1, tpa-1, trk-1, trp-1, trp-2, twk-17, twk-43, twnk-1, tyra-2, tyra-3,
ubc-17, ubc-21, unc-10, unc-103, unc-104, unc-13, unc-14, unc-17, unc-18, unc-2, unc-25, unc-31, unc-36, unc-41, unc-47, unc-58, unc-64, unc-7, unc-73, unc-77, unc-79, unc-8, unc-80, unc-86, unc-9
